Organism: Mus musculus (genes given as human orthologs)
Source: Harmonizome dataset Allen Brain Atlas Adult Mouse Brain Tissue Gene Expression Profiles
Set type: tissue
Association: gene-tissue associations by differential expression of gene across tissues
Measurement: gene expression by in situ hybridization

High expression (300):
SPPL2C, KLK5, ADAM10, GPATCH1, POLR2K, CCK, GBP5, FBXO42, JAZF1, BNIP3, SRR, SIRPA, PSMD8, PRSS12, HACE1, SEL1L, GNG2, LRRIQ1, PADI1, SEC63, CYB5A, BMP8A, CACNB1, SH3GL3, APOM,
DKK2, CASK, ANKRA2, FYRD1, ACTR2, PPFIA3, B4GALT6, BRAP, PRR14, VPS8, THY1, ACTN4, RMND5B, TNNC1, MMP16, CDH10, SNX18, GNB4, SPACA1, CCDC116, HOXD13, RAB12, FGFR1OP2, EIPR1, TYROBP,
KIAA0319, ADCY2, FLOT1, CDYL2, TFEC, SLC39A10, JMJD4, PRKCI, COL20A1, WSB2, EHBP1, MICU1, LOC102723545, ACER1, C10orf62, NNMT, CCKBR, TMEM120B, ADD1, OR1S1, ZNF697, NAGK, DISC1, C2orf69, ACTG1,
CHST1, GPR162, OTC, DIABLO, CELA2A, UTP25, PDGFA, ADAD1, CYCS, AGA, EVC2, CNOT7, RAB5A, AP4S1, CTNNA2, PON3, PADI3, FUT1, PDSS2, DKKL1, PGBD1, GFRA2, POMK, SLC35G6, TSPEAR,
FHL2, PCNX2, SSBP3, MTPN, MARCHF6, ANKEF1, ERICH6, GOLGA4, MMADHC, MAT2B, SORBS2, KCTD11, PRKCB, HSPA1L, AP3S1, NOL4, IL17A, ACVR1B, SCYL3, PDIA3, LAMB3, MCEE, SDHA, HAAO, XKR7,
CCDC175, KLF10, SOX18, GASK1A, PNLIPRP2, DDA1, TRIB2, MAST3, POLR2E, FAT3, BCAS2, FNTB, CHRND, SCUBE1, LINS1, VOPP1, FBXO45, MYCT1, PDIA5, PSMB10, PACS1, HILPDA, C1orf185, CETN2, PKN1,
FAM171A2, OTUD6A, ASXL3, KISS1, PPP1R3C, NQO1, PPP3R1, PROKR1, NVL, MBNL2, ODAPH, GNB1, NANOS2, NT5C, RAB7A, NDST1, SLC25A44, ACO1, ROCK1, ECHDC2, STX1A, PIK3R1, IRF5, PEX5, TRPV2,
FCER2, SIDT1, VSTM2B, RAB1A, DPPA5, B4GALT2, CEP20, SDK1, HSP90AB1, PSRC1, OR4M1, SAPCD2, SUSD5, YWHAB, RNF130, RUFY4, HSBP1, TMEM247, DOCK3, DNAJC13, RDH12, SLITRK5, PIANP, FBXW9, OR6F1,
GNAI1, TCF23, SAMD4B, FRZB, MNX1, CWC25, TLX2, ECD, OR10P1, NPHP4, CIAO2A, RNF167, MYRIP, PCLO, PPP2R2C, KCNV1, SGTB, DOLPP1, KIFAP3, PHACTR1, RECQL4, TEX10, PXMP2, GSDMA, NAA16,
CCDC73, NPAT, ZNF148, PCSK2, XRCC6, TMEM181, ABI2, EIF4G1, PKDREJ, CDK9, MYL4, SLC22A24, AP5M1, DCAF17, ISLR2, TPPP2, LRRC57, KEL, FGL1, ACKR2, OR7C1, ST14, LARS1, DOK5, IL34,
ANKRD34A, KIF11, SYNGR4, DUT, CLEC10A, LGI1, ADGRL1, GPRC6A, MRPL44, DKC1, NMT2, MICAL1, CELSR2, GCC2, LKAAEAR1, KAT2A, MALSU1, YPEL3, GRPR, IFT56, CNOT1, GJB4, RAD52, PPP1R12A, NGEF,
EFL1, MRPL27, HTR2A, NDST2, G2E3, CDK8, BRIP1, EMC2, WDR47, POU5F1, AHRR, TRAPPC6B, FAT1, WNT11, SWI5, C5orf52, PRSS16, ATP6V0D1, FANCG, TWIST1, CCR9, STXBP5, SNAP25, SMOC2, FBXL16

Low expression (536):
MAPK15, ZNF726, MROH7, ITGA2, ADGRF4, VSIG10, ELL3, SPINK8, TMPRSS11F, TEX11, VWCE, PDE6C, HORMAD1, ATAD5, SERPIND1, CFD, JUND, BCAN, C16orf54, SNTB1, TESPA1, GPHA2, CHRM5, PTGDS, PACSIN2,
SLC38A4, HACD4, MEX3C, UPK3B, PKD2L1, DAAM2, KRT81, SGCG, KLF2, IGF2, NR1H3, TAOK2, TXNRD1, STAT4, USP40, MTM1, TAS2R16, PARD6G, LRRC3C, DNAJB13, UQCRFS1, MXRA8, DSCAM, GLUL, IBA57,
CRYGN, ATP13A4, LVRN, MKI67, PLEKHG2, ZNF566, TTK, SP1, SLC2A1, IQSEC1, PIGH, TBC1D16, LMX1B, LGALS2, CERS2, ZNF502, DDX55, DIPK1C, TYW5, LGI4, ERICH6B, EIF1B, WBP2NL, IZUMO1, CREBZF,
UNC13C, PMP22, AMY2B, TUBE1, LRAT, MRGPRX4, PHF20, PBXIP1, MTHFD1, VEGFA, ARHGAP12, TAS2R60, FAM221A, PARP2, C5, NRXN1, STPG4, DNAH11, CENPI, PRR18, ADAP2, SRCAP, GJB6, NADK2, SCN7A,
P2RX6, TSPAN6, TIE1, SBK3, MAP3K21, SPINT1, SHD, WNT2B, TSPAN8, SPTSSB, PREX2, IFT70B, LMTK1, TBC1D25, ARMH1, WFDC9, ATP5PF, PHLDB2, METTL21C, TRIM56, HOXC9, MYL9, SKIDA1, CCDC42, ABAT,
RGS16, ISCA2, LRIG1, NRF1, B3GNT5, TMEM45B, DLEC1, APEH, PGGHG, HEMK1, SELENOP, UNC5B, TRIM28, ACYP1, SERINC5, SLC23A3, RINL, UBN2, ZDHHC12, WDR31, MOGAT1, CYP2C8, RPS15A, ODF1, OR4N5,
LYRM1, PAFAH1B3, DYDC1, GFAP, MCM8, PIM3, KLF7, WDR72, OTOP3, SLC15A5, GLP1R, CCND3, RFT1, GAB1, MMP15, NDUFC1, SLC4A9, GSN, G6PD, KRTDAP, HYLS1, PACS2, ATP11C, BLOC1S5, WNT6,
MAGEA11, LRPPRC, VPS35L, GNRHR, TBX22, PDE6B, TMPRSS12, STX18, PLD1, OR2C1, CAT, KCNJ16, RMC1, MIER1, BTBD1, NOTCH3, HYAL4, LILRB4, TSPAN2, TTYH2, F11, SMC1A, IMMP2L, RPN2, OR51S1,
TEAD1, CLK1, SURF6, ATP1A2, OSBPL7, C16orf95, P2RX5, TCF12, VCL, GHRH, CEPT1, VGLL1, SGMS1, PCDH9, ARHGEF10, S100A16, TTC38, GTPBP10, NDUFS8, CLDND2, RNF13, PLA2G7, SLC25A39, PELO, TPCN2,
GPR37L1, CP, LAPTM4A, OR14J1, ID3, AHCYL2, CAPRIN2, CHD7, SMCO2, MAGEH1, LRRC34, TMEM225, DIS3, PDE1C, GABARAP, ZNF267, TIMP3, SERPINB1, ABCC8, CREBL2, MPI, NIPAL4, KBTBD2, ATP13A5, ELOVL6,
OSBPL9, BIK, OLIG1, RANBP6, TAF4B, TIFA, STARD9, FLNA, GLI2, SORBS3, GSX2, OR9A2, PLA2R1, STON2, KREMEN2, USP8, PRKRA, TATDN2, CSRP1, DNPEP, RPL19, GJA1, TYMP, SLC25A17, NDRG2,
GAST, MBP, HMGA1, MGP, ELF2, KDM2B, TPH2, RARRES2, AGTR2, ENTREP1, MAP3K4, TEKTL1, P4HB, MSS51, OR56A4, MC3R, CHRNA9, CECR2, SOX10, NINL, JUN, ITGA8, NOXRED1, NPR1, COLEC10,
KCTD8, TIMM21, LGALS3BP, MED18, STEAP2, NMRAL1, NOL7, IL1R1, IGSF10, DLK1, ERMP1, RASSF4, CCDC120, NACC2, OR1J1, PLGRKT, SFXN5, DNAH5, RPL3L, NIPAL1, SPAG8, SLC25A34, HCN4, PANK4, GNA13,
TVP23A, GJC3, ALDOC, PBRM1, FBXL13, PRDX1, RAD9B, MAGED2, POLD4, FAM174A, ZNF467, ADCYAP1R1, RHBDD3, CREB3L1, DENND2B, JUNB, OR51B6, AAMDC, PCNX4, PHLPP1, MARCO, SNX22, CD9, GBGT1, TMEM132C,
GATM, GSDMD, CALHM4, DNAH8, NFYC, PDLIM2, TRMT2B, CFL2, SEC31B, GABRA2, RPL14, PRR5L, CMTM5, SAT1, TMEM41A, PCOLCE, GLIS3, GJB1, LOC101928761, SLC29A4, RC3H1, DMP1, GPAT4, RIPPLY2, RCAN3,
MRPS15, DNAJB7, FBXO41, C1QL2, OR52L1, ZFYVE26, OR52B4, ADGB, C6orf136, MAD2L1, QKI, SNAPIN, RPS11, WNT8B, MTRR, MOBP, FAM181B, OR51E1, MOG, CES4A, SLC26A5, APCS, HIGD1A, IFTAP, OASL,
ITGB7, MUSTN1, CLPSL2, NOTCH2, CLU, RGS5, NUP37, SUV39H2, VMO1, ADAMTS1, FGFR2, ENDOD1, VIM, ACADL, CA2, PLEKHH1, ALOX12, C8orf74, APPL2, RRP15, GNG3, KLK6, TTC4, ADGRV1, ATP7B,
KNDC1, ABCA2, CDH3, HNRNPH1, KCNN3, SH2D6, FGF9, APOO, SLC5A2, UBXN7, PDGFRB, CLASP2, NAGA, SNX19, CLIC6, PNKD, ANXA5, TMEM106C, CARNS1, CLCN7, FANCM, MSX1, CLIC4, PIAS2, MMEL1,
FNBP1, TRPM3, TPRA1, RAC3, PNOC, TMBIM1, DPYSL3, LY86, PIK3CA, PCNX3, ACTR5, SPARC, RASGRP3, FANCC, ATP11A, CDHR4, SENP1, ZCCHC7, RTEL1, DESI1, MANBA, SLC11A2, HEATR6, CUBN, DDO,
LYZ, ANKUB1, PTRHD1, CCDC18, MAGEL2, OPALIN, SLC12A2, KLF8, CHRNA3, ACSS2, ODAD1, CCP110, CNOT6, GLI3, ANO6, SLC6A12, IL7R, STMND1, RASSF8, GRAMD2B, DEPDC1, OR4K2, BICC1, GLTP, OR1M1,
SEMA4G, ERMARD, SPOPL, CRYAB, ITGBL1, SLC2A4, IK, TXLNG, TGFB2, POMC, KIF13A, ERI2, ITGA3, SDR39U1, ZNF423, ERCC6L2, ALDH5A1, ATF1, AMIGO2, PLEKHG1, RPUSD4, MTRF1L, MMP10, CARS1, ZNF780A,
SLCO3A1, RBL2, GRB10, AGTRAP, UTP14C, FGD1, IVD, PPP2R5D, ORC3, IL17RB, THEM4

Gene set: Agranular insular area
